# aminomethyltransferase activity

Organism: Arabidopsis thaliana
Source: Gene Ontology annotations
Aspect: molecular function
Evidence codes: IBA biological aspect of ancestor; IEA electronic annotation

Catalysis of the reaction: N(6)-[(R)-S(8)-aminomethyldihydrolipoyl]-L-lysyl-[protein] + (6S)-5,6,7,8-tetrahydrofolate = N(6)-[(R)-dihydrolipoyl]-L-lysyl-[protein] + (6R)-5,10-methylene-5,6,7,8-tetrahydrofolate + NH4+.

Genes annotated directly (2):
- AT1G11860 (Glycine cleavage T-protein family): enables, IEA; IBA
- AT1G60990 (Glycine cleavage T-protein family): enables, IBA

Identifier: GO:0004047
Parent terms: is a hydroxymethyl-, formyl- and related transferase activity
